Set: sister chromatid segregation (GO:0000819)
Species: Caenorhabditis elegans
Database: WormEnrichr library GO Biological Process GeneRIF Predicted zscore
Set type: genes predicted for the term from their co-expression with genes already linked to it

Genes (200):
rmh-1 dcr-1 gsox-1 uba-2 athp-1 F33E11.3 ints-2 mes-4 glh-3 smrd-1 snrp-200 scc-3 isw-1 mtr-4 math-33 met-2 nasp-2 spt-5 bmk-1 rrf-3 dna-2 rga-3 zyg-12 klp-18 swsn-4
C50B6.3 phf-10 W04A8.6 trr-1 Y48G1C.8 knl-2 skp-1 glp-1 C32D5.10 wago-1 xpo-1 pid-5 hsr-9 spt-16 ztf-20 imb-3 cdc-5L zyg-9 sumv-1 npp-15 lin-5 pcmd-1 swsn-7 athp-2 mip-2
nmy-2 set-21 T07C4.3 kle-2 spdl-1 msh-6 icp-1 aspm-1 fcd-2 cdt-2 him-17 sin-3 apc-17 citk-2 T23H2.3 npp-7 npp-10 T24B8.7 ppm-1.G lin-13 B0511.12 R119.1 hcp-6 rgr-1 dsh-2
rsa-2 npp-14 snpc-4 srgp-1 F54E12.2 usp-48 ubr-5 hcp-2 tim-1 ccep-97 mcm-10 Y77E11A.7 Y119C1A.1 thoc-2 ergo-1 ppm-1.D C50F2.2 pold-1 gon-4 apr-1 dpy-28 btf-1 ced-9 prp-8 apc-1
ythc-2 hcf-1 hrpk-2 D1044.6 mcm-3 unc-71 cye-1 cyk-4 bltp-2 nemp-1 clk-2 pig-1 smgl-2 hat-1 let-418 pola-1 mcd-1 mat-1 him-1 atm-1 T26A5.2 citk-1 npp-8 smc-6 polq-1
arid-1 evl-14 duo-3 hira-1 ccar-1 lin-36 C08F8.3 spr-5 K12D12.5 mcm-2 dog-1 mcm-4 tbcd-1 scc-1 pbrm-1 brf-1 sftb-1 pqn-59 rict-1 zen-4 wee-1.3 lex-1 npp-5 lin-49 mel-28
ctf-4 npp-6 klp-19 pole-1 ani-1 drsh-1 hcp-1 hcp-4 npp-3 spd-2 orc-4 sep-1 spd-5 smc-3 npp-21 lin-35 orc-1 ama-1 rnr-1 dnsn-1 rha-1 ints-1 gei-6 mcm-7 F26G1.1
ulp-2 capg-1 ect-2 scc-2 hrde-1 plk-1 rod-1 lin-54 rif-1.1 let-711 smc-4 set-5 mut-7 Y53F4B.9 efl-1 top-2 xpf-1 sas-1 duo-1 mre-11 par-4 nefr-1 rcor-1 emb-5 nop-1
